Phenotype: Abnormality of the ear
Species: Homo sapiens
Database: Human Phenotype Ontology gene annotations
Description: An abnormality of the ear.
Identifier: HP:0000598
Synonyms: Ear anomaly
Parent terms: is a Phenotypic abnormality
Child terms with annotated genes: Abnormal ear morphology (1754); Abnormal ear physiology (1764)
Further genes annotated only to more specific terms: 2551

Genes with this phenotype in their diseases (18):
- ESS2 (ess-2 spliceosome associated protein): velocardiofacial syndrome (OMIM:192430)
- HCCS (holocytochrome c synthase): Microphthalmia with linear skin defects syndrome (ORPHA:2556, frequent)
- FOXP1 (forkhead box P1): FOXP1 Syndrome (ORPHA:391372, occasional)
- TCTN3 (tectonic family member 3): Orofaciodigital syndrome type 4 (ORPHA:2753, occasional)
- DGCR6 (DiGeorge syndrome critical region gene 6): velocardiofacial syndrome (OMIM:192430)
- POLR3A (RNA polymerase III subunit A): Wiedemann-Rautenstrauch syndrome (ORPHA:3455, frequent)
- DGCR2 (DiGeorge syndrome critical region gene 2): velocardiofacial syndrome (OMIM:192430)
- TBX1 (T-box transcription factor 1): velocardiofacial syndrome (OMIM:192430)
- COX7B (cytochrome c oxidase subunit 7B): Microphthalmia with linear skin defects syndrome (ORPHA:2556, frequent)
- KRAS (KRas proto-oncogene, GTPase): Oculoectodermal syndrome (ORPHA:3339, frequent)
- NDUFB11 (NADH:ubiquinone oxidoreductase subunit B11): Microphthalmia with linear skin defects syndrome (ORPHA:2556, frequent)
- ERCC6 (ERCC excision repair 6, chromatin remodeling factor): cerebrooculofacioskeletal syndrome 1 (OMIM:214150)
- KIT (KIT proto-oncogene, receptor tyrosine kinase): piebaldism (OMIM:172800)
- GJA1 (gap junction protein alpha 1): Oculodentodigital dysplasia (ORPHA:2710, very frequent)
- RSPRY1 (ring finger and SPRY domain containing 1): Progressive spondyloepimetaphyseal dysplasia-short stature-short fourth metatarsals-intellectual disability syndrome (ORPHA:457395, very frequent)
- NOD2 (nucleotide binding oligomerization domain containing 2): Blau syndrome (OMIM:186580)
- TNNI2 (troponin I2, fast skeletal type): distal arthrogryposis type 2B1 (OMIM:601680)
- DGCR8 (DGCR8 microprocessor complex subunit): velocardiofacial syndrome (OMIM:192430)
